# O-antigen biosynthesis

Organism: Homo sapiens
Source: PANTHER Pathway, Enrichment Map gene sets

Genes (3):
- GFPT1 (glutamine--fructose-6-phosphate transaminase 1)
- TGDS (TDP-glucose 4,6-dehydratase)
- GFPT2 (glutamine--fructose-6-phosphate transaminase 2)

Identifier: P02757
